itpkc
Homo sapiens, Harmonizome dataset GeneRIF Biological Term Annotations

inositol-trisphosphate 3-kinase C. This gene encodes a member of the inositol 1,4,5-trisphosphate [Ins(1,4,5)P(3)] 3-kinase family of enzymes that catalyze the phosphorylation of inositol 1,4,5-trisphosphate to 1,3,4,5-tetrakisphosphate. The encoded protein is localized to the nucleus and cytoplasm and has both nuclear import and nuclear export activity. Single nucleotide polymorphisms in this gene are associated with Kawasaki disease.[provided by RefSeq, Sep 2009] (NCBI Entrez Gene Database, 80271)

Set type: biological term
Association: gene-biological term associations from literature-supported statements describing functions of genes
Measurement: association by literature curation

Genes (2):
CASP3, ITPKC
